Layer 6 Glutamatergic Neuron, Corticothalamic-Projecting 1 CL0000679
Homo sapiens, Enrichr library Azimuth Cell Types 2021

Set type: marker genes of a cell type
Resource: https://azimuth.hubmapconsortium.org/

Genes (10):
ABO ASTN2 ENTREP2 GALNT17 KL LGR6 SEMA5A SPON1 SYT6 VWA2
